microRNA set: mitochondrial electron transport, ubiquinol to cytochrome c (GO:0006122)
Species: Homo sapiens
Database: miEAA, GO Annotations indirect mature

microRNAs (326):
hsa-miR-21-5p, hsa-miR-4762-3p, hsa-miR-1273h-5p, hsa-miR-4512, hsa-miR-6797-3p, hsa-miR-1207-5p, hsa-miR-622, hsa-miR-1910-3p, hsa-miR-373-5p, hsa-miR-619-5p, hsa-miR-612, hsa-miR-34b-3p, hsa-miR-6747-3p, hsa-miR-371a-5p, hsa-miR-6840-3p, hsa-miR-301b-3p, hsa-miR-3667-5p, hsa-miR-532-3p, hsa-miR-3666, hsa-miR-4659a-3p, hsa-miR-373-3p, hsa-miR-6131, hsa-miR-1304-3p, hsa-miR-4473, hsa-miR-569,
hsa-miR-627-3p, hsa-miR-4284, hsa-miR-4465, hsa-miR-940, hsa-miR-498-5p, hsa-miR-526b-3p, hsa-miR-5571-5p, hsa-miR-3689b-3p, hsa-miR-5189-5p, hsa-miR-193b-5p, hsa-miR-30c-5p, hsa-miR-339-5p, hsa-miR-4731-5p, hsa-miR-3913-5p, hsa-miR-367-3p, hsa-miR-7156-3p, hsa-miR-6893-5p, hsa-miR-30c-1-3p, hsa-miR-3664-3p, hsa-miR-7106-5p, hsa-miR-3187-3p, hsa-miR-4768-3p, hsa-miR-4717-5p, hsa-miR-877-3p, hsa-miR-17-5p,
hsa-miR-6764-5p, hsa-miR-3190-5p, hsa-miR-661, hsa-miR-4671-3p, hsa-miR-10a-3p, hsa-miR-4463, hsa-miR-3170, hsa-miR-122b-3p, hsa-miR-6860, hsa-miR-363-3p, hsa-miR-518a-5p, hsa-miR-494-3p, hsa-miR-205-3p, hsa-miR-6843-3p, hsa-miR-5704, hsa-miR-6836-5p, hsa-miR-106a-5p, hsa-miR-6809-3p, hsa-miR-335-3p, hsa-miR-499a-3p, hsa-miR-106b-5p, hsa-miR-371b-5p, hsa-miR-4763-3p, hsa-miR-409-3p, hsa-miR-4728-5p,
hsa-miR-6812-5p, hsa-miR-6788-5p, hsa-miR-186-3p, hsa-miR-196a-3p, hsa-miR-454-3p, hsa-miR-212-5p, hsa-miR-30b-3p, hsa-miR-4753-3p, hsa-miR-151a-5p, hsa-miR-548aw, hsa-miR-4295, hsa-miR-26b-5p, hsa-miR-6864-3p, hsa-miR-3929, hsa-miR-1976, hsa-miR-215-5p, hsa-miR-20b-5p, hsa-miR-5696, hsa-miR-6846-3p, hsa-miR-1244, hsa-miR-520d-3p, hsa-miR-148a-3p, hsa-miR-3689c, hsa-miR-4435, hsa-miR-6516-5p,
hsa-miR-455-3p, hsa-miR-3192-3p, hsa-miR-6737-5p, hsa-miR-3672, hsa-miR-182-5p, hsa-miR-527, hsa-miR-3197, hsa-miR-605-3p, hsa-miR-5195-5p, hsa-miR-652-3p, hsa-miR-6877-3p, hsa-miR-23a-3p, hsa-miR-302c-3p, hsa-miR-93-5p, hsa-miR-891b, hsa-miR-4760-3p, hsa-miR-484, hsa-miR-6799-5p, hsa-miR-548s, hsa-miR-4418, hsa-miR-1915-3p, hsa-miR-590-5p, hsa-miR-155-5p, hsa-miR-6883-5p, hsa-miR-3663-5p,
hsa-miR-4641, hsa-miR-6848-3p, hsa-miR-509-5p, hsa-miR-7159-5p, hsa-miR-3135b, hsa-miR-411-5p, hsa-miR-3124-3p, hsa-miR-665, hsa-miR-4772-3p, hsa-miR-509-3-5p, hsa-miR-421, hsa-miR-3122, hsa-miR-298, hsa-miR-6506-5p, hsa-miR-6732-3p, hsa-miR-2116-3p, hsa-miR-378a-5p, hsa-miR-4424, hsa-miR-130b-5p, hsa-miR-22-3p, hsa-miR-100-5p, hsa-miR-6126, hsa-miR-153-5p, hsa-miR-140-5p, hsa-miR-512-3p,
hsa-miR-183-5p, hsa-miR-372-3p, hsa-miR-3689a-3p, hsa-miR-21-3p, hsa-miR-4722-5p, hsa-miR-8057, hsa-miR-6878-3p, hsa-miR-544b, hsa-miR-106b-3p, hsa-miR-3622b-3p, hsa-miR-4478, hsa-miR-301a-3p, hsa-miR-4793-3p, hsa-miR-6779-5p, hsa-miR-6513-5p, hsa-miR-4778-5p, hsa-miR-7705, hsa-miR-6747-5p, hsa-miR-6808-5p, hsa-miR-4312, hsa-miR-130a-5p, hsa-miR-520h, hsa-miR-221-3p, hsa-miR-200a-3p, hsa-miR-6814-5p,
hsa-miR-6874-5p, hsa-miR-3622a-3p, hsa-miR-4722-3p, hsa-miR-320c, hsa-miR-3180, hsa-miR-6811-5p, hsa-miR-3678-3p, hsa-miR-25-3p, hsa-miR-1827, hsa-miR-499b-3p, hsa-miR-2467-3p, hsa-miR-141-3p, hsa-miR-6511b-5p, hsa-miR-4755-3p, hsa-miR-26a-5p, hsa-miR-510-5p, hsa-miR-6819-5p, hsa-miR-4537, hsa-miR-6890-5p, hsa-miR-1297, hsa-miR-4329, hsa-miR-6132, hsa-miR-34a-5p, hsa-miR-4713-5p, hsa-miR-4781-3p,
hsa-miR-6884-5p, hsa-miR-7160-5p, hsa-miR-744-5p, hsa-miR-342-5p, hsa-miR-23c, hsa-miR-4502, hsa-miR-302b-3p, hsa-miR-6511a-5p, hsa-miR-520b-3p, hsa-miR-3196, hsa-miR-4659b-3p, hsa-miR-5697, hsa-miR-372-5p, hsa-miR-4279, hsa-miR-5694, hsa-miR-608, hsa-miR-4456, hsa-miR-514b-5p, hsa-miR-588, hsa-miR-942-5p, hsa-miR-377-5p, hsa-miR-548ao-3p, hsa-miR-32-5p, hsa-miR-3180-3p, hsa-miR-616-5p,
hsa-miR-3926, hsa-miR-4716-5p, hsa-miR-150-5p, hsa-miR-3187-5p, hsa-miR-4325, hsa-miR-4695-5p, hsa-miR-99a-5p, hsa-miR-16-5p, hsa-miR-6765-3p, hsa-miR-1272, hsa-miR-520c-3p, hsa-miR-6816-5p, hsa-miR-5589-5p, hsa-miR-30c-2-3p, hsa-miR-5089-5p, hsa-miR-6499-3p, hsa-miR-4757-5p, hsa-miR-302f, hsa-miR-4649-3p, hsa-miR-6086, hsa-miR-4701-5p, hsa-miR-20a-5p, hsa-miR-29a-3p, hsa-miR-3176, hsa-miR-3671,
hsa-miR-320b, hsa-miR-92a-3p, hsa-miR-4651, hsa-miR-149-3p, hsa-miR-197-3p, hsa-miR-939-3p, hsa-miR-1245b-3p, hsa-miR-664b-3p, hsa-miR-3145-5p, hsa-miR-423-3p, hsa-miR-33a-3p, hsa-miR-873-3p, hsa-miR-1287-5p, hsa-miR-6785-5p, hsa-miR-92b-3p, hsa-miR-615-3p, hsa-miR-192-5p, hsa-miR-3614-5p, hsa-miR-4493, hsa-miR-7977, hsa-miR-6765-5p, hsa-miR-6081, hsa-miR-6890-3p, hsa-miR-887-5p, hsa-miR-130a-3p,
hsa-miR-520e-3p, hsa-miR-1306-5p, hsa-miR-93-3p, hsa-miR-1301-3p, hsa-miR-302e, hsa-miR-25-5p, hsa-miR-520a-3p, hsa-miR-505-3p, hsa-miR-450a-1-3p, hsa-miR-520g-3p, hsa-miR-1296-5p, hsa-miR-186-5p, hsa-miR-361-5p, hsa-miR-7162-3p, hsa-miR-6855-5p, hsa-miR-7155-5p, hsa-miR-658, hsa-miR-15a-3p, hsa-miR-4664-5p, hsa-miR-519d-3p, hsa-miR-4726-3p, hsa-miR-3918, hsa-miR-5579-3p, hsa-miR-196a-5p, hsa-miR-6722-5p,
hsa-miR-2861, hsa-miR-130b-3p, hsa-miR-1285-3p, hsa-miR-6727-3p, hsa-miR-16-1-3p, hsa-miR-6076, hsa-miR-345-3p, hsa-miR-7703, hsa-miR-1184, hsa-miR-6744-3p, hsa-miR-1250-3p, hsa-miR-302a-3p, hsa-miR-6780a-5p, hsa-miR-485-5p, hsa-miR-513c-5p, hsa-miR-579-3p, hsa-miR-3922-3p, hsa-miR-1200, hsa-miR-6819-3p, hsa-miR-1247-3p, hsa-miR-23b-3p, hsa-miR-450b-5p, hsa-miR-6778-3p, hsa-miR-302d-3p, hsa-miR-1288-5p,
hsa-miR-664a-3p
